Caretta caretta: curated Gene Ontology annotations
Source: UniProt-GOA
Evidence codes: ISS sequence or structural similarity

sarcoplasm (cellular component, GO:0016528)
- MB (Myoglobin): located in, ISS

nitrite reductase activity (molecular function, GO:0098809)
- MB: enables, ISS

oxygen carrier activity (molecular function, GO:0005344)
- MB: enables, ISS

peroxidase activity (molecular function, GO:0004601)
- MB: enables, ISS

removal of superoxide radicals (biological process, GO:0019430)
- MB: involved in, ISS
